microRNA set: myosin complex
Species: Homo sapiens
Database: miEAA, miRPathDB GO Cellular component mature

microRNAs (4):
hsa-miR-5196-5p, hsa-miR-4747-5p, hsa-miR-133a-5p, hsa-miR-23a-3p
